Set: Ciliated Cells
Species: Homo sapiens
Database: Enrichr library PanglaoDB Augmented 2021
Set type: marker genes of a cell type
Resource: https://panglaodb.se/

Genes (104):
ADH7, AKAP14, ANKRD66, ANKUB1, APOBEC4, APPL2, ARMC3, ATP5MK, BPIFA1, BPIFB1, C11orf16, C11orf97, C1orf87, C6orf118, CAPS, CAPSL, CATSPERD, CCDC17, CCDC181, CCDC187, CCDC39, CCDC60, CDHR3, CDHR4, CFAP100,
CFAP126, CFAP141, CFAP144, CFAP206, CFAP276, CFAP43, CFAP52, CFAP65, CFAP70, CFAP73, CFAP77, CIMAP1B, CIMIP1, CLXN, CNGA4, CXCL17, CYP2A13, CYP2F1, CYP2S1, DCDC2B, DNAAF1, DNAH12, DNAH3, DNAH9, DNAI1,
DNAI2, DNAJB13, DRC1, DRC12, DRC3, DRC7, DRC9, DYDC2, ECT2L, EFHB, EPPIN-WFDC6, FAM161A, FAM216B, FAM81B, FOXJ1, GAS2L2, HSPD1P21, LDLRAD1, LRRC23, LRRC46, LRRC71, MAP3K19, MORN5, MSMB, PPIL6,
PPP1R42, RSPH10B, RSPH10B2, RSPH4A, SAXO2, SCGB1A1, SEC14L3, SERPINB11, SNTN, SPAG6, SPATS1, SPMIP6, STOML3, TEKT1, TEKT2, TEX26, TMEM190, TMEM212, TTC21A, TTC29, TTLL10, TUBA4B, TUBB4B, UGT2A2, VWA3A,
VWA3B, WDR38, WFDC6, ZMYND10
